GO term: response to sorbitol
Species: Canis lupus familiaris
Database: Gene Ontology annotations
Description: Any process that results in a change in state or activity of a cell or an organism (in terms of movement, secretion, enzyme production, gene expression, etc.) as a result of a sorbitol stimulus.
Identifier: GO:0072708
Synonyms: response to glucitol
Parent terms: is a response to carbohydrate
Child terms with annotated genes: cellular response to sorbitol (1)
Aspect: biological process
Evidence codes: IEA electronic annotation

Genes annotated directly (1):
- KAT7 (lysine acetyltransferase 7): involved in, IEA

Further genes annotated to more specific terms (1):
MAPK13
